RNA polymerase II cis-regulatory region sequence-specific DNA binding, bending (GO:0044377)
Mus musculus, miEAA, GO Annotations indirect mature

microRNAs (1):
mmu-miR-3074-5p
